Organism: Mus musculus
Source: miEAA, miRWalk GO mature

microRNAs (3):
mmu-miR-134-5p mmu-miR-124-3p mmu-miR-155-5p

microRNA set: GO0032813 tumor necrosis factor receptor superfamily binding
